Activation of RAC1 downstream of NMDARs
Rattus norvegicus, Reactome, Enrichment Map gene sets

Identifier: R-RNO-9619229.1
Note: members projected from human orthologs

Genes (4):
Calm3, Camk1, Camkk1, Camkk2
